Organism: Caenorhabditis elegans
Source: Gene Ontology annotations
Aspect: biological process
Evidence codes: IBA biological aspect of ancestor; IEA electronic annotation; IMP mutant phenotype

Genes annotated directly (6):
- abl-1 (F-actin binding domain-containing protein;Tyrosine-protein kinase;Tyrosine-protein kinase abl-1): involved in, IMP PMID:15273685
- atm-1 (Serine/threonine-protein kinase ATM): involved in, IMP PMID:22350747; IBA
- nabp-1 (GTP_EFTU_D2 domain-containing protein;OB domain-containing protein): involved in, IBA
- fsn-1 (F-box/SPRY domain-containing protein 1): involved in, IMP (occurs in germ cell) PMID:18340346
- tres-1 (Treslin STD domain-containing protein): involved in, IEA
- wrn-1 (ATP-dependent helicase wrn-1): involved in, IMP PMID:15115755

Further genes annotated to more specific terms (22):
parg-2, tank-1, smk-1, cyp-14A5, emr-1, polq-1, him-6, srlf-34, lem-2, irg-6, hpr-9, him-1, umps-1, cpr-4, lem-3, brc-1, baf-1, parg-1, mul-1, clk-2, K08D8.5, clec-47

GO term: response to ionizing radiation
Any process that results in a change in state or activity of a cell or an organism (in terms of movement, secretion, enzyme production, gene expression, etc.) as a result of a ionizing radiation stimulus. Ionizing radiation is radiation with sufficient energy to remove electrons from atoms and may arise from spontaneous decay of unstable isotopes, resulting in alpha and beta particles and gamma rays. Ionizing radiation also includes X-rays.
Identifier: GO:0010212
Synonyms: response to ionising radiation; response to ionizing radiation stimulus
Parent terms: is a response to radiation
Child terms with annotated genes: response to X-ray (9); response to gamma radiation (11); cellular response to ionizing radiation (5)
